Organism: Homo sapiens
Source: Enrichr library Rummagene signatures
Set type: gene sets mined from supplementary tables of open-access papers
Resource: https://rummagene.com/

Labelled up (168):
ABL1, ADCY8, ADORA2A, ANGPT2, APOD, ARAF, ARHGAP9, ATM, AXIN1, AZGP1, BMP7, C3, CCT3, CD9, CEBPA, CEBPB, CEBPD, CFD, CHD7, CHN2, CP, CST3, CTSD, CXCR4, DNAJA1,
DNAJB1, DNAJB6, DNM2, DUSP1, DVL1, DVL1P1, DVL2, ECSIT, ELF2, FLNA, FLT1, FOXC1, FOXO1, FRAT1, FZD7, FZD9, GAB1, GNG11, GNG7, GREM1, H1-0, H1-10, H1-2, H2AX, H2BC5,
H4C1, H4C11, H4C12, H4C13, H4C14, H4C15, H4C16, H4C2, H4C3, H4C4, H4C5, H4C6, H4C8, H4C9, HDAC1, HDAC7, HMOX1, HNRNPA2B1, HSD11B1, HSPA1A, HSPA1B, HSPA1L, HSPA2, IFIH1, IGFBP5,
INSR, IRF3, IRF7, JAK1, KAT2A, KEAP1, KLF15, KLHL2, LAMP1, LAMP2, LPIN1, LRP5, LY96, MAFF, MAFG, MAG, MAP2K2, MAP3K11, MAP3K3, MAP4, MAP4K2, MAP4K4, MAP4K5, MAPT, MIF,
MKNK2, MRAS, NCAM1, NEUROD1, NFATC3, NFKBIA, NGFR, NKX2-2, NQO1, NR3C2, PAX6, PDGFRB, PDK4, PIK3R2, PLD1, PLXNB1, PLXNB3, PYGO2, RACGAP1, RAF1, RALBP1, RALGDS, RAP1A, RAPGEF3, RAPGEF5,
RASGRP3, RASSF1, RELA, RFNG, RGL2, RPS6, SERPINA3, SERPINA5, SGK1, SH2B1, SHC4, SIRT2, SLC27A1, SORT1, SOX10, SOX8, SPP1, SPRY2, SQSTM1, STIP1, TCF7L2, TF, TGFB3, TIAM1, TIE1,
TIMP1, TLE2, TLN1, TNFRSF1A, TNIP2, TPPP, TRAF2, TRAF6, TRIM28, TYK2, UGT8, VEGFB, WASF2, XPO1, ZIC1, ZIC2, ZNF202, ZNF488

Gene set: PMC4149353-pone.0102909.s006.xlsx-S Nigra PD UP-Unnamed 1
Study: PMC4149353
